Leukemia, B-Cell
Homo sapiens, miEAA, HMDD precursor

microRNAs (13):
hsa-mir-92a-1, hsa-mir-126, hsa-mir-20a, hsa-mir-155, hsa-mir-125b-2, hsa-mir-16-1, hsa-mir-125b-1, hsa-mir-17, hsa-mir-18a, hsa-mir-15a, hsa-mir-19b-1, hsa-mir-142, hsa-mir-19a
